Organism: Homo sapiens
Source: Enrichr library PFOCR Pathways 2023
Set type: genes read from a pathway figure of a published paper
Resource: https://pfocr.wikipathways.org/

Genes (9):
CRAT MTOR TIMP1 PIM1 STAT2 TYK2 STAT1 GP2 PIAS1

Gene list: PMC2575803 F1
Study: PMC2575803
